Organism: Mus musculus
Source: MouseCyc, ConsensusPathDB

Genes (27):
- Pik3c3 (phosphatidylinositol 3-kinase catalytic subunit type 3)
- Pik3c2g (phosphatidylinositol-4-phosphate 3-kinase catalytic subunit type 2 gamma)
- Pikfyve (phosphoinositide kinase, FYVE type zinc finger containing)
- ENSMUSG00000028698
- Fig4 (FIG4 phosphoinositide 5-phosphatase)
- Pik3cg (phosphatidylinositol-4,5-bisphosphate 3-kinase catalytic subunit gamma)
- Pip5k1c (phosphatidylinositol-4-phosphate 5-kinase, type 1 gamma)
- Pik3r5 (phosphoinositide-3-kinase regulatory subunit 5)
- Pik3c2a (phosphatidylinositol-4-phosphate 3-kinase catalytic subunit type 2 alpha)
- Pik3r2 (phosphoinositide-3-kinase regulatory subunit 2)
- Pik3r1 (phosphoinositide-3-kinase regulatory subunit 1)
- Pik3r4 (phosphoinositide-3-kinase regulatory subunit 4)
- Pi4ka (phosphatidylinositol 4-kinase alpha)
- Pi4k2b (phosphatidylinositol 4-kinase type 2 beta)
- Pik3cd (phosphatidylinositol-4,5-bisphosphate 3-kinase catalytic subunit delta)
- Inpp5e (inositol polyphosphate-5-phosphatase E)
- Pik3ip1 (phosphoinositide-3-kinase interacting protein 1)
- Pi4kb (phosphatidylinositol 4-kinase beta)
- Pik3cb (phosphatidylinositol-4,5-bisphosphate 3-kinase catalytic subunit beta)
- Cdipt (CDP-diacylglycerol--inositol 3-phosphatidyltransferase)
- Pik3r6 (phosphoinositide-3-kinase regulatory subunit 6)
- Pik3c2b (phosphatidylinositol-4-phosphate 3-kinase catalytic subunit type 2 beta)
- ENSMUSG00000111826
- Pip5k1a (phosphatidylinositol-4-phosphate 5-kinase, type 1 alpha)
- Pik3ca (phosphatidylinositol-4,5-bisphosphate 3-kinase catalytic subunit alpha)
- Pip5k1b (phosphatidylinositol-4-phosphate 5-kinase, type 1 beta)
- Pi4k2a (phosphatidylinositol 4-kinase type 2 alpha)

Pathway: 3-phosphoinositide biosynthesis
